DrugBank Drug Targets
Organism: Homo sapiens
Source: Harmonizome
Sets of proteins targeted by drugs by manual literature curation

N-(2,6-Diflouro-Benzyl)-4-Sulfamoyl-Benzamide: CA2
4-Amino Hexanoic Acid: ABAT
D-Gluco-2,5-Anhydro-1-Deoxy-1-Phosphonohexitol-6-Phosphate: PFKFB1
[5-AMINO-1-(4-FLUOROPHENYL)-1H-PYRAZOL-4-YL](3-{[(2R)-2,3-DIHYDROXYPROPYL]OXY}PHENYL)METHANONE: MAPK14
2-[(2-methoxyethyl)amino]-4-(4-oxo-1,2,3,4-tetrahydro-9H-carbazol-9-yl)benzamide: HSP90AA1
1-[4-(AMINOSULFONYL)PHENYL]-1,6-DIHYDROPYRAZOLO[3,4-E]INDAZOLE-3-CARBOXAMIDE: CCNA2
6-(DIFLUORO-PHOSPHONO-METHYL)-NAPHTHALENE-2-CARBOXYLIC ACID: PTPN1
4-(2-aminoethoxy)-N-(3-chloro-2-ethoxy-5-piperidin-1-ylphenyl)-3,5-dimethylbenzamide: PLAU
2-(2-QUINOLIN-3-YLPYRIDIN-4-YL)-1,5,6,7-TETRAHYDRO-4H-PYRROLO[3,2-C]PYRIDIN-4-ONE: MAPKAPK2, MAPKAPK3
2-AMINO-1-METHYL-6-PHENYLIMIDAZO[4,5-B]PYRIDINE: ESR1, NCOA2
N-Alpha-(2-Naphthylsulfonyl)-N-(3-Amidino-L-Phenylalaninyl)-D-Pipecolinic Acid: PRSS1
1,1,1,3,3,3-HEXAFLUORO-2-{4-[(2,2,2-TRIFLUOROETHYL)AMINO]PHENYL}PROPAN-2-OL: NR1H2
1-(5-Tert-Butyl-2-P-Tolyl-2h-Pyrazol-3-Yl)-3-[4-(2-Morpholin-4-Yl-Ethoxy)-Naphthalen-1-Yl]-Urea: MAPK14
3-(2-AMINO-6-BENZOYLQUINAZOLIN-3(4H)-YL)-N-CYCLOHEXYL-N-METHYLPROPANAMIDE: BACE1
1-ethyl-N-(phenylmethyl)-4-(tetrahydro-2H-pyran-4-ylamino)-1H-pyrazolo[3,4-b]pyridine-5-carboxamide: PDE4B
4-({(2R,5S)-2,5-DIMETHYL-4-[(2R)-3,3,3-TRIFLUORO-2-HYDROXY-2-METHYLPROPANOYL]PIPERAZIN-1-YL}CARBONYL)BENZONITRILE: PDK2
D-phenylalanyl-N-{4-[amino(iminio)methyl]benzyl}-L-prolinamide: F2
HuMax-EGFr: EGFR
(6AR,11AS,11BR)-10-ACETYL-9-HYDROXY-7,7-DIMETHYL-2,6,6A,7,11A,11B-HEXAHYDRO-11H-PYRROLO[1',2':2,3]ISOINDOLO[4,5,6-CD]INDOL-11-ONE: ATP2A1
(Z)-2-[2-(4-methylpiperazin-1-yl)benzyl]diazenecarbothioamide: S100B
Iron Dextran: FTH1, FTL, HBA1, HBB, TF
N-(1-ISOPROPYLPIPERIDIN-4-YL)-1-(3-METHOXYBENZYL)-1H-INDOLE-2-CARBOXAMIDE: F10
  An amidopiperidine that has formula C25H31N3O2. (Chemical Entities of Biological Interest Ontology, CHEBI_43486)
N1-(1-Dimethylcarbamoyl-2-Phenyl-Ethyl)-2-Oxo-N4-(2-Pyridin-2-Yl-Ethyl)-Succinamide: CTSH
5-benzyl-1,3-thiazol-2-amine: PKIA, PRKACA
4-PIPERIDIN-4-YLBUTANAL: PRSS1, TPSB2
  A butanal that has formula C9H17NO. (Chemical Entities of Biological Interest Ontology, CHEBI_41263)
1-((1R,2S)-1-{2-[2-(4-CHLOROPHENYL)-1,3-BENZOXAZOL-7-YL]ETHYL}-2-HYDROXYPROPYL)-1H-IMIDAZOLE-4-CARBOXAMIDE: ADA
(1-HYDROXYNONANE-1,1-DIYL)BIS(PHOSPHONIC ACID): GGPS1
2'-deoxy-N-(naphthalen-1-ylmethyl)guanosine 5'-(dihydrogen phosphate): POLK
2-(3-METHYLPHENYL)-1H-INDOLE-5-CARBOXIMIDAMIDE: PRSS1
ISOPENTENYL PYROPHOSPHATE: FDPS, GGPS1
